Organism: Homo sapiens
Source: Harmonizome dataset ProteomicsDB Cell Type and Tissue Protein Expression Profiles
Set type: cell type or tissue
Association: protein-cell type or tissue associations by differential expression of protein across tissues and cell types
Measurement: protein expression by mass spectrometry

High expression (22):
TRMT6, MRPS26, POP1, CYB5A, MRPS25, CAPG, ASAH1, MRPL58, ALB, MRPL22, LPP, MRTO4, LTA4H, NPC2, GADD45GIP1, LAP3, MRPL23, SOD2, MRPS16, CAT, MRPS31, CD59

Low expression (410):
UTP20 TBL3 DCUN1D5 POLR3A NFS1 CBX3 IK PDCD5 DPF2 NOL6 NUP35 PSMG2 SMG8 KDM3B CTNNBL1 MIOS IRF2BP1 ARMC6 SAP30BP TFIP11 SON RAE1 NOP14 TERF2 NDUFAF4
LRWD1 BMS1 DHX8 DDX20 EP400 SNW1 PHKA2 NUDT2 SMPD4 SUGP2 PRRC2A GTF3C4 EDC4 THOC6 AHCTF1 PDHX LAS1L SRSF2 USP48 KDM1A FOXRED1 APEX1 SUGP1 ZNF326 CLPX
MTA2 SNRNP40 VIPAS39 PAXBP1 POLD1 ADNP MDN1 COG3 ZFR SMARCA4 RBM4 PDHB PSME3IP1 HPF1 MFN1 TOP2B SLTM MRPL39 CPSF3 SMNDC1 CD2BP2 GTF3C1 C11orf58 CCAR2 NELFB
NXF1 CSE1L UBR7 PCIF1 POLR2A MACROH2A1 RCOR1 TAOK1 CPSF1 VTA1 ZC3H18 SRRM1 HSPA14 PPP1R11 AGL NELFA PRPSAP1 INTS3 MED24 PAICS PPP2CA RPA3 MPG RBM8A RAVER1
COPS5 PHB1 PIN4 RPL36 RPL32 RBM12B CIAO2B SMARCA5 PDCD11 CNOT9 NDUFA11 WDR33 EIF1 SMC1A SMARCC1 YARS2 POGZ NDUFB9 EBNA1BP2 PSMD14 THOC1 XAB2 ARAF DNMT1 TERF2IP
ILKAP PNN PELP1 RPL14 TRIM33 ZW10 SUPT6H EIF4E2 RRP12 METTL3 PTPN11 NUP98 HAT1 CDK7 PRP4K PPIL3 RPL18A RANBP2 DNAJB1 NCOA5 CAD PRPF6 TUBGCP3 MRPS14 RBM10
CDC16 SNRNP70 RPL3 TOMM34 GET4 POLR2B PAM16 FDFT1 SURF1 STOML2 CSTF1 POLE3 NUP58 SF3B1 LUC7L2 DDX54 RPL4 TIMM44 CCT8 MCMBP ABCB7 RPA1 SART1 HSPBP1 SPTLC2
NUP155 STRN4 STRBP NUP188 OGA RBM22 SRSF10 DLAT WDR3 MTA1 RBBP4 GFM2 USP39 SUPV3L1 DENR NUP210 VRK1 FAF1 MCM6 NUDCD1 MYG1 SNRPA1 SEH1L BAG6 VIRMA
MTMR12 RBBP7 DNAJA3 GTPBP1 OCIAD1 NAA35 BCLAF1 EXOSC7 API5 UBTF MSH2 NUP85 RPAP3 RPRD2 UBXN1 CETN2 SRRM2 SRRT ORC4 NDUFA10 HNRNPH2 PRPF8 UBQLN4 MATR3 MRPL46
DKC1 PPIA IRF2BPL PRKDC GTF2F2 COPS7B PARN RPS4X UBE2V2 WDR18 RPLP1 CPSF7 CHD4 MCM4 PRPF31 NTMT1 MIPEP CPSF2 ZCCHC8 CCAR1 SSRP1 SMU1 DHX38 GEMIN5 MCM2
CHMP5 NAT10 CHMP7 U2AF2 RPSA FASTKD4 FUS HECTD1 SNRNP200 POLR1C IWS1 PSMD8 UBE3A PRPF38B STK26 SRA1 FASTKD2 NUP214 GLRX5 RBM25 MAP2K3 SGTA PGRMC2 SRSF6 GTF2I
SMARCB1 SPAG7 SRSF11 PPP1R8 PTDSS1 AAAS ZC3H11A PPIL4 DNAJC9 CHERP GNAS CBX1 CLUH GATAD2A CCT3 NOC2L TRA2A STMN1 PDAP1 RPL19 ZMYND8 CACYBP CMTR1 RRP1B NDUFB1
EIF4H FEN1 VDAC1 NOP56 CUL4A NUP93 AQR MORC3 MRPS5 UBE4B LRRC47 NUDT21 RRM1 MRPL44 KPNA4 DHX30 EIF3K COPS3 STAMBP EWSR1 METTL1 SNAPIN EIF3M TOMM22 RPS20
CSNK2A2 MRPS35 TRIM28 FXR2 BRD2 GIGYF2 PLRG1 BRIX1 AP1S1 MORC2 NUP133 PDS5B MRRF PUS7 RTF2 CARS1 ANP32B PRPF4 PGAM1 ANKRD17 GATAD2B PUS1 HSPD1 NUP107 RCC1
NUP50 PARP1 PSMD1 STK38 NDUFA8 RFC4 DNAJC2 MRPS34 DHX29 UPF2 SNRPD1 PCID2 RSL1D1 NARS2 SNU13 LIG3 YWHAE CBX5 NDUFS2 PIGK PDCL3 GPN1 GCN1 TUBGCP2 CTCF
ZC3HC1 PRPSAP2 ARGLU1 ATP6AP2 POLDIP3 HERC4 MRPL24 POLR1A KPNA6 TNPO1 MRPL20 RBM14-RBM4 RPP30 TPR HNRNPH1 RFC3 NUP43 MOV10 FKBP3 RNF20 NDUFS5 DAZAP1 MTX1 CCT5 TUBB8
GLMN ACIN1 SSBP1 TOP1 NCAPD2 NTPCR PFDN4 ESF1 PUM1 RASA1

Gene list: lung
One of the usually paired compound saccular thoracic organs that constitute the basic respiratory organ of air-breathing vertebrates. (BRENDA Tissue and Enzyme Source Ontology, BTO_0000763)
